Legionnaires' disease
Saccharomyces cerevisiae S288C, Alliance of Genome Resources disease annotations

A legionellosis that is characterized by severe form of infection producing pneumonia. Symptoms include fever, chills, and cough.

Identifier: DOID:10457
Synonyms: infection by Legionella pneumophilia; legionella; legionella pneumonia; Legionella pneumophila Infection; Legionella pneumophila Infections; legionnaire's disease
Parent terms: is a legionellosis; is a bacterial pneumonia
Evidence codes: IEA electronic annotation

Associated genes (1):
- AAH1 (adenine deaminase): marker via orthology, IEA based on ADA (Hsa)
